Organism: Homo sapiens
Source: ChEA3 tissue library, ovary
Content: genes co-expressed with the factor in samples of this tissue

Co-expressed genes (300):
RP1-152L7.5, KLHL7, MTND4P26, SAXO6, PPP6C, ZBTB6, MTFR2, RPL7AP34, RP11-324H7.1, CTC-359D24.3, CTA-246H3.8, HMGN1P14, SCML1, AGGF1P1, UGT1A12P, RP11-571M6.15, EHBP1, BIVM-ERCC5, ENO1P4, AC069282.6, OR2T11, SIGLEC30P, RP11-790I12.6, ARL6IP1P2, MAPK6P2,
TAAR3P, HLFP1, METTL15P1, RPL32P35, GEMIN2, RP11-618N24.1, RP11-38O14.5, AC019178.2, FRG2LP, RP11-697H10.1, AC013429.5, ERICH5, RP11-618I10.4, CLVS1, ENOX1, RP11-488C13.1, RP11-680L20.1, RP11-151H2.3, SETP6, IL3, CFL1P5, GRHL3, RP11-476C8.2, IFIT6P, UBE4A,
EIF2S2P2, GAPVD1, C1GALT1, MTND5P2, LRRC63, EIF5AP4, RP11-545G3.2, COX20, AC016582.2, FGGY, ZNF182, U47924.6, CTC-451P13.1, PHB1P2, LRRFIP1P1, PRR18, NEK2P4, RP11-35N6.6, FAM90A11, GPR37, RP11-320L11.2, AC018463.4, TUBB8P6, RPL7P35, RPL17P17,
RP11-27I1.4, RPS4XP8, SMYD1, TAF7, TEX29, CH17-53B9.2, PHB1P7, FCN3, ANAPC4, CPHL1P, RP11-429A20.2, PSMD5, RTKN2, MTATP8P1, RBM22P13, ZNF596, G6PC2, USP9YP21, SKP1P1, ST13P2, RP11-472I20.6, GNPAT, UBXN8, KRT18P9, FAM227B,
UBE3A, SAR1AP1, MRPL57P8, RP11-10A2.1, ACOD1, CTD-2104P17.1, CGGBP1, SPIN3, GOLGA6L5P, CIROZ, AC005477.1, RP11-346C16.1, TMEM220, RAB14, ZNF583, LDHAL6A, CTD-2623N2.3, GJB7, SLCO1B7, SHQ1, MSANTD4, NHP2P1, TUBG2, RPL5P5, IVL,
PSMD10P1, RP11-325E5.4, TXNDC15, SUPT7L, ILDR2, UCHL5, UBE2D3P1, RP11-404G16.2, AKAP7, BOLL, C3orf22, DNAAF4, FKTN, PLPP6, PEX19, MTND4P16, CELF1, THEM4, LRRC46, RAVER2, TPT1P5, RFC1, DORIP1, SPIN2B, QTRT2,
ZNF92, TRAPPC6B, FOXI2, NEUROD6, THOC3, ADAM3A, GS1-21A4.2, RP5-1000K24.2, ANKRD7, DDX50, OR6J1, FYTTD1P1, PPP3CB, GPR52, NUDT13, APOC4, AC009967.3, C1GALT1C1L, RP11-345P4.6, BOLA2P2, ALKBH3, GLT1D1, SLC41A2, FANCB, FASTKD1,
MSH2, RP11-810P12.1, PCYOX1L, KIAA1143, DCAF8L1, ZRANB2, AC006978.6, TBC1D13, AC004386.4, DIMT1, MCOLN3, TMEM161B, VSIG1, CEPT1, TNPO1P1, KRT18P15, HDAC2, PLA2G4B, AC124914.3, RP11-1221G12.2, MIOS, UBTD2, RP11-423H2.1, TAB2, DRD1,
WNK3, MTX3, CACNA2D4, LDHAP5, LRPPRC, SLC60A2P1, CAPN7, USP31, GSC, PLPBP, MYL6BP1, PPP3R1, HSPA14, RAB10, TSTD2, STRBP, RPSAP21, CECR2, ACTR8, PHF6, MAPK6P4, RP5-928E24.4, CEP19, LRRC8D, HSBP1L1,
NME2P1, DCLRE1A, ZNF107, AC062016.3, MT1B, GLT8D1, PLD5, FTOP1, PKD1L2, RP11-114M5.1, CASP8AP2, RP11-488L18.4, LRRC40, GOT2P2, FRG1JP, POLR2M, GS1-114I9.3, TMED7, ZNF281, EEF1AKMT3, GXYLT1, LATS1, GOLGA8S, DYNLT2B, AADAT,
CASD1, SETMAR, ZNF2, SLC35D4, AQR, GABPA, GPX8, TP53RK, PPP2R3C, ZC3H7A, RBM27, HNRNPLL, WAPL, CUL1, MTREX, ZNF391, USP1, MTCO3P13, AC073551.1, FANCL, SLC71A2, LRRC58, XPO1, MAGOHB, CSRNP3,
VEZF1P1, DMRTA1, ORC2, PHACTR2P1, FAM20B, GOT2P3, TMX2P1, CBR4, TENT2, KRT18P36, ABHD13, SRP72, FASTKD3, AC002069.5, FASTKD2, ZNF137P, ADNP, INTS14, ZUP1, USP46, FLJ42102, CMTR2, RAB11FIP2, USP17L10, SMARCAD1

Transcription factor: ZBTB26 (zinc finger and BTB domain containing 26)
